Organism: Homo sapiens
Source: Rat Genome Database disease ontology annotations
Evidence codes: EXP inferred from experiment; HEP high-throughput expression pattern; IAGP association of genotype and phenotype; IDA direct assay; IEP expression pattern; ISO sequence orthology

Genes annotated directly (52):
- ADNP (activity dependent neuroprotector homeobox): IAGP from ClinVar PMID:25741868
- APC (APC regulator of Wnt signaling pathway): EXP from CTD PMID:17659810
- BAP1 (BRCA1 associated deubiquitinase 1): EXP from CTD PMID:21642991; IAGP from ClinVar
- BIRC3 (baculoviral IAP repeat containing 3): ameliorates, HEP PMID:31964418
- BIRC5 (baculoviral IAP repeat containing 5): exacerbates, HEP PMID:31964418
- CAT (catalase): EXP from CTD PMID:11283936
- CDH1 (cadherin 1): EXP from CTD PMID:15639718
- CDKN1B (cyclin dependent kinase inhibitor 1B): EXP from CTD PMID:18301454
- CDKN2A (cyclin dependent kinase inhibitor 2A): EXP from CTD PMID:18379362; ISO PMID:20065947
- CDKN2B (cyclin dependent kinase inhibitor 2B): ISO PMID:20065947
- DIO2 (iodothyronine deiodinase 2): EXP from CTD PMID:11425850
- DNAJC13 (DnaJ heat shock protein family (Hsp40) member C13): IAGP from ClinVar PMID:25741868
- EGFR (epidermal growth factor receptor): EXP from CTD PMID:21787763
- EGR1 (early growth response 1): EXP from CTD PMID:15878867
- EID1 (EP300 interacting inhibitor of differentiation 1): EXP from CTD PMID:15920167
- EPHX1 (epoxide hydrolase 1): IAGP PMID:16697254
- ESR1 (estrogen receptor 1): EXP from CTD PMID:15639718; IDA PMID:17659810
- EXT2 (exostosin glycosyltransferase 2): IAGP from ClinVar PMID:25741868
- FGF1 (fibroblast growth factor 1): EXP from CTD PMID:15878867
- FGF2 (fibroblast growth factor 2): EXP from CTD PMID:15878867
- FHIT (fragile histidine triad diadenosine triphosphatase): EXP from CTD PMID:14569398
- GDF10 (growth differentiation factor 10): EXP from CTD PMID:18949431
- GPC3 (glypican 3): EXP from CTD PMID:10656689
- GSN (gelsolin): EXP from CTD PMID:15920167
- GSTM1 (glutathione S-transferase mu 1): EXP from CTD PMID:17290392
- HPS1 (HPS1 biogenesis of lysosomal organelles complex 3 subunit 1): IAGP from ClinVar PMID:25741868
- IFNG (interferon gamma): EXP from CTD PMID:12768194
- ITLN1 (intelectin 1): EXP from CTD PMID:15777968
- JMJD6 (jumonji domain containing 6, arginine demethylase and lysine hydroxylase): EXP from CTD PMID:30619488
- MSLN (mesothelin): EXP from CTD PMID:11751476; IDA PMID:17785569; ISO PMID:18505465
- MTOR (mechanistic target of rapamycin kinase): EXP from CTD PMID:21358348
- MUC1 (mucin 1, cell surface associated): EXP from CTD PMID:18454162
- MYO18B (myosin XVIIIB): EXP from CTD PMID:17294804
- NF2 (NF2, moesin-ezrin-radixin like (MERLIN) tumor suppressor): EXP from CTD PMID:12136076; IAGP from ClinVar
- NME2 (NME/NM23 nucleoside diphosphate kinase 2): EXP from CTD PMID:15920167
- PDGFA (platelet derived growth factor subunit A): EXP from CTD PMID:11415934
- PDGFC (platelet derived growth factor C): EXP from CTD PMID:15920167
- PGR (progesterone receptor): EXP from CTD PMID:15639718
- PPP1R14A (protein phosphatase 1 regulatory inhibitor subunit 14A): EXP from CTD PMID:18835652
- PUF60 (poly(U) binding splicing factor 60): EXP from CTD PMID:21435101
- RASSF1 (Ras association domain family member 1): EXP from CTD PMID:12082623
- SLC6A20 (solute carrier family 6 member 20): EXP from CTD PMID:17659810
- SOD2 (superoxide dismutase 2): EXP from CTD PMID:11283936
- SPP1 (secreted phosphoprotein 1): EXP from CTD PMID:16221779
- SYK (spleen associated tyrosine kinase): EXP from CTD PMID:17659810
- TNC (tenascin C): IEP PMID:16928692 | disease progression, IEP PMID:12605648
- TP53 (tumor protein p53): IAGP from ClinVar; ISO from CTD PMID:12151629
- TXNRD1 (thioredoxin reductase 1): EXP from CTD PMID:17316382
- XIAP (X-linked inhibitor of apoptosis): ameliorates, HEP PMID:31964418
- XRCC1 (X-ray repair cross complementing 1): EXP from CTD PMID:16564556
- XRCC3 (X-ray repair cross complementing 3): EXP from CTD PMID:16564556
- ZNF667-AS1 (ZNF667 antisense RNA 1): EXP from CTD PMID:29707199

Genes annotated directly: IAGP from ClinVar (203):
ABCB10, ACO1, ADSS2, AGFG1, ANKIB1, ANKMY1, ANKRD55, AP5Z1, ARHGAP17, ARHGAP40, ARIH1, ART3, ATP23, ATP5ME, ATP5PO, ATP6V0A1, ATXN7L2, B4GALT4, BBS4, BCL10, BCL9, BHLHE40-AS1, BNIP2, BRAF, BRD8,
C1S, CALR, CAPN3, CARD11, CARMIL1, CCDC93, CDC123, CDC42BPB, CDC6, CDCA8, CFAP418, CHRFAM7A, CLSTN1, CNOT12, COPS7A, CPNE7, CR1, CUEDC2, CUX1, CXCR1, DAPK1, DAPK2, DDX54, DECR2, DGCR8,
DMAC2, DNAH3, DNAJA3, DNALI1, DOCK5, DOK5, DPY19L1, DUSP22, E2F4, EFEMP1, EFR3A, ELOVL5, EMC9, EPS15L1, EPS8L1, EXTL1, FHOD3, GCC2, GLOD4, GMPS, GNPDA1, GRIK2, GTF3A, HELLS, HIBCH,
HSD3B7, ID4, IFRD2, ING5, INTS3, ITPA, ITPR3, JAG1, KCNT2, KPNA2, KRT222, LCMT1, LMNTD2, LMO4, MAN1B1, MAP3K6, MAST2, MATR3, MBD1, MGAT4B, MIA3, MINK1, MPP3, MTHFD1L, MYL7,
MYO10, MYO15A, NASP, NBR1, NCBP3, NDC1, NFIC, NINL, NPHP4, NSUN2, NUP160, OBSCN, PIDD1, PKM, PLA2R1, POM121, PPM1J, PPP1R7, PPP2R5D, PRPF19, PTGIR, PTOV1, PTP4A2, QTRT2, RAB24,
RAD21, RANBP3, RAVER1, RBFOX2, RBM19, RCC2, RDH13, RFC4, RHBDD2, RNF112, RNF167, RPS6KB2, SAE1, SARDH, SCRIB, SEC24B, SIRT6, SKA3, SLC12A2, SLC12A9, SLC2A11, SLC39A13, SMURF2, SND1, SNTB2,
SNX17, SPEN, SREBF1, SRSF1, STAT1, STAT6, STC1, STRADB, SULT1A1, SYMPK, SYNE1, SYNPO, TAF1, TCIRG1, TENM2, TENM3, TERF2, TM7SF2, TMEM176B, TMEM184B, TMF1, TMSB4X, TNIK, TOMM20, TOMM34,
TOP3A, TP53BP2, TP73, TRIO, TRMT1L, TRPV1, TRUB2, UBA7, UBAP2, UBE2C, UNC13D, UNC50, UNKL, USH2A, USP36, USP5, VPS13C, WASHC2A, WASHC4, XAF1, XIRP1, XKR4, YRDC, ZBTB46, ZDHHC17,
ZNF821, ZNF829, ZNF846

Further genes annotated to more specific terms (129):
- ACVR1B (activin A receptor type 1B)
- ADA (adenosine deaminase)
- ADAMTS2 (ADAM metallopeptidase with thrombospondin type 1 motif 2)
- AGO1 (argonaute RISC component 1)
- AGO2 (argonaute RISC catalytic component 2)
- ANXA2 (annexin A2)
- APOA1 (apolipoprotein A1)
- BCL2 (BCL2 apoptosis regulator)
- BIRC7 (baculoviral IAP repeat containing 7)
- C9 (complement C9)
- CALB2 (calbindin 2)
- CCL23 (C-C motif chemokine ligand 23)
- CCL27 (C-C motif chemokine ligand 27)
- CCL3 (C-C motif chemokine ligand 3)
- CCL5 (C-C motif chemokine ligand 5)
- CCL7 (C-C motif chemokine ligand 7)
- CCNE2 (cyclin E2)
- CD40 (CD40 molecule)
- CDH5 (cadherin 5)
- CDK6 (cyclin dependent kinase 6)
- CDKN1A (cyclin dependent kinase inhibitor 1A)
- CFAP45 (cilia and flagella associated protein 45)
- CHRNA7 (cholinergic receptor nicotinic alpha 7 subunit)
- CLDN10 (claudin 10)
- CLDN15 (claudin 15)
- CLDN4 (claudin 4)
- CLDN5 (claudin 5)
- CLDN8 (claudin 8)
- CLEC11A (C-type lectin domain containing 11A)
- COL12A1 (collagen type XII alpha 1 chain)
- COPG1 (coat protein complex I subunit gamma 1)
- CSF1 (colony stimulating factor 1)
- CSF1R (colony stimulating factor 1 receptor)
- CTNNB1 (catenin beta 1)
- CXCL12 (C-X-C motif chemokine ligand 12)
- CXCL13 (C-X-C motif chemokine ligand 13)
- CXCL8 (C-X-C motif chemokine ligand 8)
- CXCL9 (C-X-C motif chemokine ligand 9)
- DDX3X (DEAD-box helicase 3 X-linked)
- DDX51 (DEAD-box helicase 51)
- EMX2 (empty spiracles homeobox 2)
- ENOX2 (ecto-NOX disulfide-thiol exchanger 2)
- EZH2 (enhancer of zeste 2 polycomb repressive complex 2 subunit)
- F9 (coagulation factor IX)
- FCN2 (ficolin 2)
- FGD6 (FYVE, RhoGEF and PH domain containing 6)
- FGF18 (fibroblast growth factor 18)
- FGF9 (fibroblast growth factor 9)
- FN1 (fibronectin 1)
- FTH1 (ferritin heavy chain 1)
- GPR27 (G protein-coupled receptor 27)
- GPR37 (G protein-coupled receptor 37)
- HDAC4 (histone deacetylase 4)
- HEPH (hephaestin)
- HGF (hepatocyte growth factor)
- HTRA1 (HtrA serine peptidase 1)
- ICAM2 (intercellular adhesion molecule 2)
- IGF2BP3 (insulin like growth factor 2 mRNA binding protein 3)
- IL12B (interleukin 12B)
- IL1A (interleukin 1 alpha)
- IL2RA (interleukin 2 receptor subunit alpha)
- IL3 (interleukin 3)
- IL4 (interleukin 4)
- IL6 (interleukin 6)
- IL7R (interleukin 7 receptor)
- ILK (integrin linked kinase)
- KAT5 (lysine acetyltransferase 5)
- KDM6A (lysine demethylase 6A)
- KIT (KIT proto-oncogene, receptor tyrosine kinase)
- LATS1 (large tumor suppressor kinase 1)
- LATS2 (large tumor suppressor kinase 2)
- LIMCH1 (LIM and calponin homology domains 1)
- LTA (lymphotoxin alpha)
- MCAM (melanoma cell adhesion molecule)
- MDK (midkine)
- MECOM (MDS1 and EVI1 complex locus)
- MET (MET proto-oncogene, receptor tyrosine kinase)
- MIF (macrophage migration inhibitory factor)
- MIR125A (microRNA 125a)
- MIR126 (microRNA 126)
- MIR1281 (microRNA 1281)
- MIR192 (microRNA 192)
- MIR193A (microRNA 193a)
- MIR197 (microRNA 197)
- MIR200B (microRNA 200b)
- MIR32 (microRNA 32)
- MIR484 (microRNA 484)
- MLANA (melan-A)
- MLH1 (mutL homolog 1)
- MTMR4 (myotubularin related protein 4)
- NANOS1 (nanos C2HC-type zinc finger 1)
- NAT2 (N-acetyltransferase 2)
- NCOA2 (nuclear receptor coactivator 2)
- NGF (nerve growth factor)
- OSMR (oncostatin M receptor)
- PARP1 (poly(ADP-ribose) polymerase 1)
- PDPN (podoplanin)
- PLLP (plasmolipin)
- PTPRF (protein tyrosine phosphatase receptor type F)
- PWAR6 (Prader Willi/Angelman region RNA 6)
- PYCARD (PYD and CARD domain containing)
- RAF1 (Raf-1 proto-oncogene, serine/threonine kinase)
- RXRA (retinoid X receptor alpha)
- RYR2 (ryanodine receptor 2)
- S100B (S100 calcium binding protein B)
- SDC1 (syndecan 1)
- SEMA4F (ssemaphorin 4F)
- SERPINA4 (serpin family A member 4)
- SETD2 (SET domain containing 2, histone lysine methyltransferase)
- SETDB1 (SET domain bifurcated histone lysine methyltransferase 1)
- SF3B1 (splicing factor 3b subunit 1)
- SHBG (sex hormone binding globulin)
- SLC22A5 (solute carrier family 22 member 5)
- SLC2A1 (solute carrier family 2 member 1)
- SLC7A5 (solute carrier family 7 member 5)
- SMARCA2 (SWI/SNF related BAF chromatin remodeling complex subunit ATPase 2)
- SMO (smoothened, frizzled class receptor)
- TBL1XR1 (TBL1X/Y related 1)
- TF (transferrin)
- TFDP2 (transcription factor Dp-2)
- TGFB2 (transforming growth factor beta 2)
- TNFRSF8 (TNF receptor superfamily member 8)
- TRAF7 (TNF receptor associated factor 7)
- TXN (thioredoxin)
- ULK2 (unc-51 like autophagy activating kinase 2)
- VIM (vimentin)
- WNT3 (Wnt family member 3)
- WT1 (WT1 transcription factor)
- WWC1 (WW and C2 domain containing 1)

Disease: Mesothelioma
A tumor derived from mesothelial tissue (peritoneum, pleura, pericardium). It appears as broad sheets of cells, with some regions containing spindle-shaped, sarcoma-like cells and other regions showing adenomatous patterns. Pleural mesotheliomas have been linked to exposure to asbestos. (Dorland, 27th ed)
Identifier: DOID:9003566
Synonyms: Mesotheliomas
Parent terms: is a adenoma; is a Mesothelial Neoplasms
Child terms with annotated genes: malignant mesothelioma (146); benign mesothelioma (1)
